RAB11FIP3 (Homo sapiens): relations recorded in curated interaction databases

RAB11FIP3 interacts with ACAP1 (BioGRID) [PMID 18685082]; ACAP2 (BioGRID) [PMID 18685082]; ARF4 (IntAct/DIP/HPRD) [PMID 11481332, 26258637]; ARF5 (IntAct/DIP/BioGRID/HPRD) [PMID 10593962, 16148947, 17030804, 18685082]; ARF6 (IntAct/DIP/BioGRID/HPRD) [PMID 11535061, 16148947, 17030804, 18685082]; ASAP1 (BioGRID) [PMID 18685082]; ASAP2 (BioGRID) [PMID 18685082]; ASAP3 (BioGRID) [PMID 18685082]; HNRNPH1 (BioGRID) [PMID 26760575]; KIF23 (IntAct) [PMID 18511905]; MAPRE1 (BioGRID) [PMID 35271311]; PI4KB (IntAct/DIP) [PMID 24876499]; RAB11A (IntAct/DIP/BioGRID/HPRD) [PMID 11481332, 11495908, 16148947, 17030804, 18511905, 18685082 and 4 more]; RAB11B (BioGRID/HPRD) [PMID 11481332, 11495908]; RAB11FIP4 (IntAct/BioGRID/HPRD) [PMID 12470645, 28514442, 33961781]; RAB11FIP5 (IntAct) [PMID 24591568]; RAB25 (BioGRID/HPRD) [PMID 11481332, 11495908]; RAB3IP (IntAct/DIP) [PMID 26258637]; RACGAP1 (IntAct) [PMID 18511905]; S100P (BioGRID) [PMID 33961781]; TBC1D14 (IntAct) [PMID 22613832]; TOMM34 (HPRD) [PMID 11913976]; TOP3B (BioGRID) [PMID 35748872]; TRIM25 (BioGRID) [PMID 29117863]; TSG101 (BioGRID) [PMID 22348143].
RAB11FIP3 interacts with WDR77 (BioGRID) [PMID 28977470]; ZRANB1 (BioGRID) [PMID 35944360].